# protein heterotrimerization

Organism: Homo sapiens
Source: Harmonizome dataset GO Biological Process Annotations 2015
Set type: biological process

The formation of a protein heterotrimer, a macromolecular structure consisting of three noncovalently associated subunits, of which not all are identical. (Gene Ontology, GO_0070208)

Genes (10):
C1QTNF2, COL1A1, COL6A2, WIZ, C1QTNF1, COL6A1, PPP2CA, ADIPOQ, C1QTNF6, COL1A2

Link: http://amigo.geneontology.org/amigo/term/GO:0070208
